# Noonan syndrome 9

Organism: Xenopus laevis
Source: Alliance of Genome Resources disease annotations
Evidence codes: IEA electronic annotation

A Noonan syndrome that has material basis in heterozygous mutation in the SOS2 gene on chromosome 14q21.

Associated genes (2):
- sos2.L (SOS Ras/Rho guanine nucleotide exchange factor 2 L homeolog): implicated via orthology, IEA based on SOS2 (Hsa)
- sos2.S (SOS Ras/Rho guanine nucleotide exchange factor 2 S homeolog): implicated via orthology, IEA based on SOS2 (Hsa)

Identifier: DOID:0060587
Synonyms: NS9; SOS2-RELATED CONDITION
Parent terms: is a autosomal dominant disease; is a Noonan syndrome
